sulfur amino acid metabolic process
Candida tropicalis MYA-3404, Gene Ontology annotations

The chemical reactions and pathways involving amino acids containing sulfur.

Identifier: GO:0000096
Synonyms: sulfur amino acid metabolism; sulphur amino acid metabolic process; sulphur amino acid metabolism
Parent terms: is a sulfur compound metabolic process; is a carboxylic acid metabolic process
Child terms with annotated genes: sulfur amino acid biosynthetic process (12); sulfur amino acid catabolic process (1); L-methionine metabolic process (10); homocysteine metabolic process (1)
Aspect: biological process
Evidence codes: IEA electronic annotation

Genes annotated directly (1):
- MET4 (Met4p): acts upstream of or within, IEA

Further genes annotated to more specific terms (16):
- CTRG_02772 (putative cysteine synthase)
- CDG1 (Cdg1p)
- CTRG_02026 (methylenetetrahydrofolate reductase (NAD(P)H))
- MET15 (bifunctional cysteine synthase/O-acetylhomoserine aminocarboxypropyltransferase)
- CTRG_05546 (methylthioribulose 1-phosphate dehydratase)
- MET2 (homoserine O-acetyltransferase)
- MET13 (methylenetetrahydrofolate reductase (NAD(P)H))
- CTRG_01277 (putative acireductone synthase)
- MET16 (phosphoadenylyl-sulfate reductase (thioredoxin))
- CTRG_01109 (cystathionine beta-lyase)
- MET1 (uroporphyrinogen-III C-methyltransferase)
- CTRG_01492 (uncharacterized protein)
- CTRG_04903 (uncharacterized protein)
- CTRG_04980 (uncharacterized protein)
- CYS4 (cystathionine beta-synthase)
- HOM6 (homoserine dehydrogenase)
